TMEM181 (Homo sapiens): relations recorded in curated interaction databases

TMEM181 interacts with DPEP1 (IntAct/BioGRID) [PMID 28514442, 33961781]; ENTPD7 (BioGRID) [PMID 33961781]; FPR2 (BioGRID) [PMID 33961781]; HNRNPH1 (BioGRID) [PMID 26760575]; HNRNPL (BioGRID) [PMID 28611215]; KLRC3 (BioGRID) [PMID 33961781]; NRG1 (BioGRID) [PMID 26186194]; SCN3B (IntAct/BioGRID) [PMID 28514442, 33961781]; SLC39A4 (BioGRID) [PMID 33961781]; SPPL2B (BioGRID) [PMID 33961781]; TSPAN15 (BioGRID) [PMID 33961781]; TSPAN17 (BioGRID) [PMID 33961781]; TSPAN18 (BioGRID) [PMID 33961781]; TSPAN3 (BioGRID) [PMID 33961781]; ZRANB1 (BioGRID) [PMID 35944360].